# increased level of meiotic gene mRNA during vegetative growth

Organism: Schizosaccharomyces pombe
Source: PomBase single-locus phenotype annotations

A cell phenotype observed in the vegetative growth phase of the life cycle in which the amount of one or more RNAs that are normally expressed during the meiotic cell cycle measured in a cell is higher than normal (i.e. higher than observed in wild-type cells during vegetative growth).

Genes whose perturbation gives this phenotype (22):
- clr5 (silencing factor Clr5): clr5delta (deletion, transcript expression level) PMID:21253571
- dis3 (3'-5' exoribonuclease subunit Dis3): dis3-54 (amino_acid_mutation, Not assayed or wild type, transcript expression level) PMID:20622014
- ecl1 (extender of chronological lifespan protein Ecl1): ecl1+ (wild_type, Overexpression, transcript expression level) PMID:22212525
- ecl2 (protein Ecl2): ecl2+ (wild_type, Overexpression, transcript expression level) PMID:22212525
- ecl3 (protein Ecl3): ecl3+ (wild_type, Overexpression, transcript expression level) PMID:22212525
- iss1 (fip1-like pre-mRNA polyadenylation factor): iss1-deltaC38 (partial_amino_acid_deletion, Not assayed or wild type, transcript expression level) PMID:32101745
- iss10 (protein Iss10): iss10delta (deletion, microscopy) PMID:32012158
- mei4 (DNA-binding forkhead transcription factor, meiotic Mei4): mei4deltaDSR (partial_nucleotide_deletion, Overexpression, transcript expression level) PMID:16823445
- mmi1 (YTH family RNA-binding protein Mmi1): mmi1delta (deletion, transcript expression level) PMID:21317872; mmi1-ts3 (unknown, Not assayed or wild type, transcript expression level) PMID:24920274; mmi1-ts3 (unknown, Not assayed or wild type, transcript expression level) PMID:20622014; 2 more
- mot2 (CCR4-Not complex subunit Mot2): mot2delta (deletion, transcript expression level) PMID:28841135
- mtl1 (exosome RNA helicase subunit Mtl1): mtl1-1 (amino_acid_mutation, Not assayed or wild type, transcript expression level) PMID:24210919
- pab2 (poly(A)-binding protein Pab2): pab2delta (deletion, quantitative PCR) PMID:20622014; pab2delta (deletion, transcript expression level) PMID:20622014; pab2delta (deletion, transcript expression level) PMID:29914874
- phx1 (DNA-binding transcription factor, stationary phase-specific Phx1): phx1delta (deletion, transcript expression level) PMID:25102102
- red1 (protein Red1): red1delta (deletion, transcript expression level) PMID:24210919; red1delta (deletion, transcript expression level) PMID:21317872; red1-delta196-245 (partial_amino_acid_deletion, Not assayed or wild type, microscopy) PMID:32012158
- red5 (zinc finger CCCH domain-containing protein): red5-2 (amino_acid_mutation, Not assayed or wild type, transcript expression level) PMID:23658229
- rhn1 (RNA polymerase II transcription termination factor): rhn1delta (deletion, transcript expression level) PMID:22912768
- rrp6 (exosome 3'-5' exoribonuclease subunit Rrp6): rrp6delta (deletion, transcript expression level) PMID:20622014; rrp6delta (deletion, transcript expression level) PMID:29618061; rrp6delta (deletion, transcript expression level) PMID:24210919
- sir2 (histone deacetylase, Sirtuin family, NAD-dependent Sir2): sir2delta (deletion, transcript expression level) PMID:17446861
- ssu72 (RNA polymerase II CTD phosphatase Ssu72): ssu72delta (deletion, transcript expression level) PMID:31269446
- ste11 (DNA-binding transcription factor Ste11): ste11+ (wild_type, Overexpression, transcript expression level) PMID:21253571
- swd22 (Set1C-histone-H3K4 methyltransferase complex subunit Swd2): swd22delta (deletion, transcript expression level) PMID:31269446
- tor2 (TORC1 serine/threonine protein kinase Tor2): tor2-ts6 (amino_acid_mutation, Not assayed or wild type, Chromatin immunoprecipitation experiment) PMID:33574613

Further genes annotated to more specific terms (11):
- erh1 (protein erh1)
- pla1 (mRNA cleavage and polyadenylation specificity factor poly(A) polymerase Pla1)
- exo2 (exonuclease II Exo2)
- mei2 (RNA-binding protein Mei2)
- pac1 (double-strand-specific ribonuclease Pac1)
- iss9 (nuclear export factor)
- rna15 (RNA-binding protein)
- ubr1 (N-end-recognizing protein, UBR ubiquitin-protein ligase E3 Ubr1)
- ago1 (argonaute)
- tgs1 (RNA methyltransferase Tgs1)
- fal1 (ATP-dependent RNA helicase)

Identifier: FYPO:0002173
Synonyms: increased level of meiosis gene mRNA during vegetative growth; increased level of meiotic gene RNA during vegetative growth; increased level of meiotic gene transcripts during vegetative growth; increased level of meiotic nuclear division gene mRNA during vegetative growth; untimely expression of gametogenic genes during mitotic growth
Parent terms: is a increased RNA level during vegetative growth
Child terms with annotated genes: increased level of DSR-containing meiotic gene mRNA during vegetative growth (20); increased level of middle meiotic gene mRNA during vegetative growth (2)
